Organism: Homo sapiens
Source: TFLink, small- and large-scale evidence (part 2 of 4)

Targets, continued:
ABI2, TRIM32, AVL9, TFRC, BLOC1S2, UBAP2, TUBB, NFYA, FAM227B, MAP1S, NAALADL2, TRAPPC5, EXOC2, PPP1R3D, ADCY5, ZNF771, GOLGA8A, FIBIN, INTS1, ITPKC, NYX, STX18, TRAF2, HYAL3, VCP,
GPR150, CCNH, GPNMB, DMXL2, TMEM169, MT-ATP8, ISG15, MEF2B, TMEM126B, ABCA1, TRIM29, PCCB, DDIT4, MYO7A, HS3ST3B1, CLN3, BUB1, LZTFL1, CLN8, LAMB3, TRPV2, SMARCD2, ACSL1, THBS1, APLN,
DIABLO, PIK3R1, CXCL6, ITK, SULT4A1, MSRA, AVPI1, RPAP3, ARSJ, CEP162, CDKAL1, CALCOCO2, KCNQ1, PLCB3, BBOX1, DEXI, GPR137B, TMEM271, ZFP30, DYNLT5, DLC1, TRBV20-1, CLDN23, MSMP, ZYG11B,
GUCY1A2, STK40, CAT, KCNJ11, BRIP1, TTPAL, NADK2, ANKRD17, FBXL19, ELP6, BCAR1, ABCC3, EIF4E, TOP2B, AMMECR1L, DNAH7, GABPA, CFAP300, SCIN, MYO1G, CA5B, MRPS18A, NKX2-2, SLC60A2, MAB21L2,
GOPC, DNAAF3, SMIM10, NAP1L1, KPNB1, PIBF1, HMGCL, EDC3, NKPD1, FSIP1, ALPK2, ZNG1C, XPA, WDR45, AIP, MED8, NME7, USP35, SRSF7, MRTO4, HRCT1, DRAM1, PM20D2, FUT1, CACNA1D,
NUDT16, FBXL6, IQCN, HADHA, BMP2, CA8, HIVEP3, LYPLAL1, OTOG, HOXA9, PSMC5, M6PR, ZKSCAN2, PALLD, STARD10, DIS3, PIGB, SRRM2, ITLN1, ZNF518A, RPL13, PPM1N, OXCT1, ZNF2, RNPEP,
PCDHGB7, DIPK1B, ARHGAP9, POU2F2, SCGB3A2, TMX3, PPFIBP1, EMC6, GOLM1, FOXRED2, VPS39, ZIC1, CTDP1, GATAD2A, STKLD1, CASKIN2, NRP1, PPP4R1, ZNF879, LOXL1, EPC1, PAM, SEC23A, CHCHD7, NFE2L1,
MTHFR, SERINC5, SPOCD1, TCEA3, ARFRP1, OTP, USHBP1, LETM2, CFAP91, CREB3, ELK4, STRADB, DGKE, SERPINB8, TRIM2, TACR2, PSPH, LANCL2, EID1, OPHN1, ZBTB38, IFT27, MED24, OGG1, C12orf60,
CEP164, ECHDC1, DIP2A, ZSWIM3, SERPINB7, MRTFA, SCRN2, RASSF8, THADA, EYS, LDB3, PNPLA8, NSUN4, PARD3B, CACNB3, CYP2U1, TRAK1, PNN, APBA3, RAB11A, COL9A2, RRM2B, CTNNBL1, UNC50, HNRNPUL1,
CLSTN2, YIF1A, DZIP3, CIP2A, GNPDA1, RNF185, PRSS45P, ITGB5, KIF1B, PACRGL, ZNF467, TRIM38, HSP90B1, MTMR6, MPP2, PFKL, CYP2R1, TOE1, CDC26, PGAM5, ZNF488, TOP6BL, G3BP1, ANKLE1, NEK6,
DHX9, ZNF445, CC2D2A, ANXA2, DDX27, FHIT, SMIM5, CORO7-PAM16, OSGIN1, KDM4C, UTP11, YIPF1, RNF146, MINK1, PARD3, TXNRD3, ZNF658, SUCLA2, LGMN, WWC3, AACS, OSTF1, DENND2D, EIF5A2, XXYLT1,
MYB, OAZ2, ZFC3H1, PRR5-ARHGAP8, SLC30A7, PECR, C15orf40, HELB, VEPH1, USP20, ITPRID2, GPX7, SRGAP2B, RAB7B, ARHGAP20, OSGEPL1, ARMC6, CILK1, DNMBP, GPN2, GDPD5, NLRP11, PCGF1, SLAMF7, LCP2,
CHP2, ANKRD10, SOWAHB, ASPHD2, EEF1AKMT4, ZFAND1, RAPGEF5, WASHC4, HEATR3, CIBAR1, TRAJ31, TSPAN5, IGBP1, AQP2, TMEM14C, DLL3, ATP8B4, EIF6, ICE2, TUBB4B, NDUFB1, ZBTB12, MAP3K13, SLC26A2, ZDHHC5,
ZBTB10, PEAR1, QPCT, CIC, HOPX, ZSCAN21, CSTB, ELN, APLF, IL17B, MRPL2, HSD3B7, ATXN7, AAK1, INTS9, PRPF40A, ZMYM3, CDK2AP2, MB21D2, RNF25, MRPS23, YIPF4, ZNF362, ATAD5, FBN2,
DDX56, MDH1B, ABCC4, SHISA4, ATOX1, PCBP3, ALDH3A2, RBM14, OPN5, BNC1, CCDC122, ZNF37A, GTF3C4, DLL4, GNMT, LRBA, TSLIG3C, MASTL, TUBB2A, TEFM, SMIM14, PLIN3, AGL, ITPA, ZNF285,
DNAJC28, GPATCH4, TNNC2, CSNK2A1, GPT2, KIF20B, GNL3, MLF2, NUDT3, HNRNPC, MITF, PLA2G7, ACE, KLHL18, EPSTI1, ZNF429, TMEM242, SGMS1, SACK1D, COPRS, YWHAG, SLU7, SMAD4, CEPT1, POLR1G,
CHRNB1, CPVL, CKAP2, TLR4, PDCL, PGAP6, STXBP3, ANKRD20A2P, GSKIP, RANBP10, ARHGAP19, SLC15A4, CORO6, SALL4, TLE3, PIH1D2, F2, PLAAT5, ZNF273, MAP2K1, SERINC1, SPHK1, ELMOD1, TET2, ANXA11,
XPC, SLC30A1, PSMA5, INHA, VDR, GATB, ANKRD13C-DT, ARHGAP25, EAF2, SYCP2, PEBP4, ODAD4, NDUFA5, DTNB, TMEM168, CANT1, HSPB8, CD109, REEP1, MMUT, RANBP1, SET, IFT25, ARMH3, TWF1,
LOC645967, SYVN1, G0S2, HPCAL1, XPO4, LAP3, DOCK9, ATP1B4, SIVA1, DDX46, ERI3, FERMT2, TAF1, PLPP6, GPBP1, RBM48, USP27X, ZNF175, CKS2, TBC1D31, EEF2, IGSF9B, NUP214, CYB5R4, IAH1,
DHPS, GSDME, LURAP1, ERGIC3, ST6GALNAC4, FZD2, TJAP1, NBPF15, NINL, PRKCQ, TRA2A, TNKS2, TNFSF10, RPS14, PAPLN, TVP23B, INIP, HIGD2B, UBL5, ANKRD52, ERICH6, SLF2, INAFM1, RAB8B, BHLHE40,
DHDH, PDE3B, LHX4, PLXNA2, MYOM3, ALS2CL, CORO7, TOB2, PINX1, ARHGAP8, CIDEB, BLOC1S4, DYNC1LI1, TCP1, REV3L, OAS3, ANG, RAVER1, MAP3K1, ADPRS, MAP7D1, MECOM, NCALD, ZNF462, HVCN1,
OTX1, MED18, KCNIP3, ALG5, RFX2, FXYD5, KLC4, DDX51, PRUNE2, ATP1B1, CCT6A, FBXO46, INTS12, TLL1, L3MBTL3, CHAF1A, AP4E1, AUTS2, CD274, FAM174B, PLAG1, NR1H2, PTPMT1, TMEM127, SPAG8,
NSFL1C, CAPNS1, HJV, SH2D5, ARHGAP10, LRIG1, PGP, GRWD1, PSEN2, NDUFB6, LGALS1, PLEKHH1, PSMD3, C17orf58, SH3RF1, EHHADH, TMA7, DIPK2A, FAM171A2, DLST, OCA2, TMEM177, BTF3, IL10RA, CDADC1,
CDKN2D, MEIG1, KMT5B, PPM1J, SLC6A11, CYLD, WHAMM, SMS, AMPH, ITPRIPL2, LCN15, ID3, BRAP, IMMT, ALYREF, FBLN5, DYRK3, LBX1, ARL14EP, LONRF3, FHL3, NOL10, TPST2, TUBGCP2, MARCHF3,
ARHGEF40, DHRS3, KEAP1, SNW1, AOPEP, MSLN, CMTM3, NIPA1, ZNF34, CAV2, MCMBP, DENND2C, C5, HSDL2, AMPD3, H1-0, KPNA4, IL40, ABCD2, CLCNKB, OAZ1, ING1, POU2F3, SASH1, NPPB,
HSPA2, DCAF7, C20orf141, PPP1R26, PCNX2, MOXD1, NTMT1, UXS1, RPS6KA4, RAB1B, RNF19B, ATOSA, SNRNP70, MRPS6, CFAP298-TCP10L, SLC14A2, JKAMP, STXBP5L, ZNF687, SLC39A14, NKX3-2, TRAV13-1, IDE, NBPF9, C6orf136,
ZNF107, GFM2, TRIM14, EMC10, NUDT22, ITGA9, TMEM47, P4HB, GHDC, RHBDF2, AEBP2, COMTD1, CTU1, ANXA4, AP1AR, CDC42EP3, HOXA6, DEDD2, GPR183, FRAS1, IL21R, RNF114, RORA, STX1A, POMP,
MRPL48, LRRN4, PLPPR2, GPSM1, GDNF, TRAPPC8, CENATAC, RUSC1, GARNL3, CAPN14, ZG16, COL6A5, SLC12A6, ZGPAT, MTX3, RALGAPB, PLD3, USP46, LRRC8E, CHAC1, PLEC, AKAP1, IP6K2, LMO1, SPRY2,
VPS18, IL17RC, ERMAP, SFMBT2, SOX18, OTUD4, ZCCHC4, SHROOM2, IBA57, ZCCHC24, PRNT, ETV1, MT1X, FLNB, BFAR, PSORS1C1, MRPS18C, TIMM9, ABHD8, TICAM2, DNAH11, UBAC1, ADIPOR1, KCTD5, TMCC1,
TM9SF4, PXYLP1, ATAD3B, ANTXR2, RELL2, ACP7, SGSM2, RC3H1, RPP21, ANKRD42, BCL7B, SLC12A4, DMKN, TMEM123, SART1, ZNF611, NR3C1, C20orf96, CENPE, HLA-DRB5, TOPBP1, METTL9, FIBCD1, PAQR3, DCAF12,
BAZ2A, SLC7A8, GAS7, TRAV8-3, TRIP13, KDELR3, ST8SIA6, CNN3, CLNK, TERF1, ZMYND15, RICTOR, STK11IP, SERINC4, MRPL45, CELA2B, CATSPERE, GPC1, GALNT16, LRFN4, REG4, ANKRD62, C18orf21, FHIP2A, TSPO,
GFOD1, TSSK6, PRH1, GPAM, PLXDC1, MAL, RYBP, TMEM185A, ZNF491, UBE2D3, ZNF470, MRPL17, TXLNG, CBFB, ZFP1, CKAP5, CEP76, ADIPOR2, GADL1, KIAA1549, PPL, INPP5J, SMC4, SLC9A6, GPR68,
ALDH7A1, LRRC71, URM1, UBQLN4, FOXO4, ESPL1, TSGA10, NXF1, ZNF225, MYO19, PFDN5, TRAPPC6B, C1QTNF1, SUPT16H, ZBTB34, ZNF180, SSTR5, FAM13B, PTK6, WBP1L, NIPA2, ECSIT, RPTOR, LRRN3, POMK,
NEDD8-MDP1, SGCZ, LY6G6D, HNRNPH2, JUND, BSCL2, SEMA6D, MTO1, UBE2L5, PATL1, CALHM2, USP15, FRS2, C2CD4C, GAB1, CWC22, TESMIN, ID4, STK39, EOGT, BARHL2, KIF1C, ZNF14, SCAND1, LAX1,
VPS52, CIB2, SYDE1, PPP1R9B, FAR2, HMMR, ENPP4, MAT2A, PRKAA1, MAP9, ANKIB1, PSTPIP2, XTBD1, VTI1B, MRPS2, DYNLT1, DAO, YBX2, GMNN, POU3F1, SCCPDH, DIXDC1, USP49, CYB5A, UBE3B,
CSRP2, SH2B2, ZNF189, SPATA2L, THY1, FAM222A, CORO1A, PIN4, SCFD2, CIT, SERPINB6, NIBAN1, H2AJ, NSG2, PSMA2, ANKRD36B, RPS27A, GPRASP3, TXK, SHH, TRDMT1, HLA-DPA1, ANKRD16, ZNF578, HOXB7,
LARP4B, WDTC1, BAP18, POTEH, LRRC8C, B4GALT2, BORCS7-ASMT, TBX3, FZD1, TLCD4-RWDD3, IGFL2, AGBL2, PRKG1, RDH11, NUDT17, ICMT, ETFDH, SLAIN1, ZFPL1, RNPS1, PRDX1, SLC25A10, USO1, RTP4, AGAP3,
ZC3H8, TREX1, ZNF680, ABCC10, TNFRSF14, RFTN2, CALCA, ALDH1L2, ULBP3, RHBDD1, BRSK1, SF3B2, WAS, ZBED8L, CHST1, DHX35, UVSSA, ETV6, DUSP14, MISFA, CYGB, ARMC12, MFN2, KCNIP1, SUSD5,
RPS6KA3, WDR13, MLXIPL, WDR35, ACSS1, UBA3, IREB2, CTSS, SLC41A3, RABL3, DGKH, FAM193B, TSPAN2, AKAP17A, ZAR1L, TRAV9-2, DPP4, FBLN1, LRIF1, C1QTNF2, DNAH10, CDKN2A, CHD5, ATAD1, EPHB2,
LTAP1, SCAMP4, KCNK5, NDUFS8, DOCK7, NPTX1, ZIK1, TXNDC15, CEP170, PIAS1, MARK4, NELFB, ATP5PD, FHAD1, SCAI, COL2A1, CDH24, ZMYND10, MRPL28, SMIM36, MELTF, KIF22, NR5A2, JPH2, MYBL1,
RALGDS, TOR3A, LRRC73, NDUFB3, XKR4, PIGBOS1, BLOC1S5-TXNDC5, BLOC1S1, KRT7, LRRK1, TMEM144, CWF19L2, OGFOD1, INPP4B, TFR2, SH2D2A, POU3F3, MACIR, S100A5, TOP3A, GPRC5B, ATE1, SBNO1, DOK2, NUAK1,
FJX1, TBX21, VAMP7, MT-ND2, MSH6, NOPCHAP1, STAM, KLHL3, KIF2A, DEPDC1B, ZC3H10, KIDINS220, ZNF549, BNIP2, RABEPK, ELFN2, H2BC17, RASGEF1C, ZNF524, EXOSC8, RPRM, KAT2A, PPP1R3C, PLCD1, SLC25A48,
CREM, PRSS35, WIPF1, SLC39A3, CHMP2B, LTBP2, MAN2A2, RNF141, CTR9, ALDH16A1, OGDH, ITPKA, GALNT10, HDDC2, TMC8, RNF123, CNNM2, ZNF709, ANKRD65, AHCYL1, STK32B, SPIRE1, LIMS2, RIGI, ST6GAL1,
GOSR2, SDK1, TTC21B, DRG1, RHOBTB2, KIF9, CRELD1, PAX6, TAOK3, NUCB2, THRA, SIAH3, PRKAA2, PRELID2, EIF4H, CHRNB4, U2AF2, NTMT2, CRIP2, CLCNKA, JAK1, EFEMP2, SAT1, C1orf105, ARHGAP45,
BPIFC, EPHA7, SNRNP48, PPP1R1C, SPOCK1, PPHLN1, MED12, ZNF551, CEP112, ZCCHC10, ACTRT3, TSLIG1, ALKBH7, CACNA1G, STOX1, SLC10A4, CPS1, ZFP14, PRSS27, HEATR1, ATXN7L3, IL17RA, FIP1L1, EVC2, NOTCH1,
ZNF419, PIANP, PPME1, PSME3IP1, CNTN1, RRP12, FARSB, CDHR3, OSTM1, SRF, RHBDD2, DDX19B, MAP3K5, CBLN3, TRAJ7, RPL37A, DPM2, LIMK1, SERPINA5, TRIM15, CIMIP2C, SPOP, TBC1D8, CCDC61, APPBP2,
HAUS7, CDC25A, SH3GL3, ZNF474, CHD3, GSTK1, CLEC2B, CHURC1, MAPDA, DNMT3A, COA4, WDR81, AMIGO1, TMEM161B, ARFGAP3, FGD6, PABPC1L, NELL2, MLX, PRSS23, POLR1C, NT5M, ZNF383, SLC22A23, SH3BP2,
KAT8, PYURF, ZFYVE21, SCN5A, VPS50, RPL4, SPMAP2L, EMC7, ST6GALNAC2, PDCD11, CELF4, ATRN, ZNF112, BPNT2, ARGLU1, PKN3, SLC4A1AP, ZNF726, MAEL, MTCH1, IL18R1, B3GNT4, ATF4, ZNF675, ARRDC3,
MED13L, DCLRE1A, FAM161B, MEX3C, DGKA, ENDOV, DDIAS, IFNAR2, LEPROTL1, KRT10, MCL1, NMT1, C8orf44, PSMC3, GRIN2D, NDUFB11, ELAPOR2, ESM1, GCNT1, MYCL, SFRP2, FBXL4, RCOR3, FKTN, KSR1,
EEF2KMT, CLIP4, MYOF, NHLRC4, AGO2, HYOU1, STAT6, TRAPPC3, NUDCD3, ZNF529, TMEM17, CHCHD3, CCDC15, TMED1, LRRC7, ZNF43, SPRED2, RSPRY1, PLEKHG4, NPAS3, HIKESHI, VLDLR, CNDP1, AP1S3, MYBPC2,
TBC1D4, MAP3K11, NME1, NET1, CCDC160, SECISBP2L, LEF1, CDC37, RALGPS1, KCNE4, RBSN, FLRT2, ZDHHC23, ANKRD6, B3GNT3, IFT140, MCF2L2, TMEM151B, DCTN2, HTATSF1, PBX2, GGT1, FKBP8, NRXN3, ZNF8,
NEUROG2, ABL1, DYRK4, SSPN, NDUFS3, SH2D1B, PTBP2, LTK, TMEM267, TSNAX, PFAS, NQO2, ZNF625-ZNF20, MORN2, TTC5, PHLDB3, FILIP1L, PTDSS1, SFT2D3, CYTH1, HCN4, CMTM7, WDR64, NTM, PLEKHG3,
NTN3, NDUFA6, MBLAC1, CBLB, TAF6L, RO60, KIF2C, C11orf91, BAZ1A, EXOSC7, PDXDC1, ALG12, CMTM6, IMPA2, PCDH12, BTBD19, HIRIP3, MT2A, DHFR2, AAGAB, ZNF345, VEGFA, ZNF333, CD37, ZNF830,
NOP58, PPP2R2B, DYNC1I2, CDH18, SPATA20, DOCK3, SLC35D3, ZNF746, ACKR3, TINAGL1, ADD3, MMD2, PNMA8B, CERT1, FABP6, CPTP, SPIC, APOC1, AGPS, GPX8, CADM2, TCF15, ZNF334, RHOV, NDST1,
XRRA1, RRP7A, SLC22A15, PRKD3, TBCC, ARSA, ZFYVE27, KLHL22, SLC10A7, ACSM3, TMEM140, SEC61G, DCLRE1B, SEPTIN11, SLC61A1, PEX6, POC1B, ITGB2, SLC20A2, MFAP1, ZNF230, SEC23B, RABEP1, POFUT1, PPP2R5B,
PIGM, BAZ1B, CSDC2, ATG4A, EPG5, CLIC4, ZWILCH, TTI2, HECA, C19orf47, MAML2, CTDSPL2, USP12, SLC30A6, IFRD2, TMEM183A, VAV3, PSMA3, SOSTDC1, UCK1, INTS6, TCTN1, S100A10, PHACTR1, SCOC,
DOK4, SYCP2L, SNRNP40, B3GNT6, NFYB, PUS7L, ZNF300, USP39, TMCO1, STK3, RITA1, FGF10, TALDO1, SMC6, ARHGDIB, F8, NR2C1, SPTY2D1, HAS3, SNRPC, PLEKHM1, MRM2, CCDC82, C22orf39, HOXC6,
ASB7, MTERF4, CHGB, CIMIP6, STAMBP, CHD4, EFCAB11, PAFAH1B1, FARP2, FBXL20, ERC2, SDF2, STX16-NPEPL1, EML6, ZMYM4, JMJD1C, EXTL2, MDGA1, IARS1, TMSB10, RBM3, MRPL54, PRMT2, IL5, NRG1,
C3orf49, PTRH2, CMPK2, KLF14, PCDHAC1, LEMD1, C2orf68, LGALS3, H2BC21, NDRG3, EYA3, NDUFA12, PRDM4, ZC3H12D, C10orf90, PPP5D1P, AK6, TUSC3, CCR3, ERRFI1, IGLV10-54, S100A2, RASSF4, MDH1, PCK2,
PEX5, CHURC1-FNTB, SLCO1A2, BEST2, HERC1, AP3M1, FANCI, SPEG, TNFRSF10D, PRIM1, CAMK2N2, GAS1, ZNF26, PDK4, MYOT, IKBKE, NREP, PPM1L, DENND1B, FCRLB, FTH1, PHGDH, RANGAP1, COX7A2, ZFYVE1,
RASGRF1, ATP5F1D, STRN4, BDKRB2, UFM1, XAB2, UCHL1, TMEM74B, LARGE1, CGREF1, YPEL4, CSTF1, DKC1, PRUNE1, PA2G4, MAN1C1, GRM7, ARHGAP1, SSR4, KDM5A, RPS6KL1, HOXA5, ARHGEF38, BICRA, SNX9,
CCR1, ARMC9, TIMM23B, SERPINE2, EPOR, PCDHGC4, DPYSL3, TMEM59L, DNAH8, GEMIN8, TOMM20, SPARC, NPAT, TTC32, FUT6, MTHFD2L, MYH9, SLC9A2, ABCG4, C4orf46, SMPDL3A, MYOCD, WNT16, RASA2, EFCAB10,
POLH, ZNF154, ACSF2, MGAT4B, BRPF3, GINM1, QTRT1, SPPL2B, METTL16, PIGG, MED9, PCDHAC2, ZNF775, APH1B, SOX5, MRPS26, EIF2AK3, C10orf53, TMIE, SNX18, TFG, EYA4, KALRN, RANBP17, RWDD1,
NFXL1, GPI, RPL12, HACD4, DDX50, NDUFA13, LCN8, FAIM2, FERD3L, SOX3, MAGT1, ATP11A, IRF8, AIF1, CLCN5, TCEANC2, ARL5B, SLC12A5, SNX20, RNASEH2C, ACOT1, ERI2, TRNP1, DZIP1, PREB,
WRNIP1, ZNF93, PFKFB2, EDAR, TP53I13, GAR1, NAXE, PPARD, RSAD1, SLITRK5, CYCS, ITLN2, ZFP36, ZNF19, CIMAP1B, NDUFV2, ZNF106, ARNT, ZNF618, MAF1, PITPNA, ZNF562, CCND1, RNF4, TLCD3A,
DPY19L3, ANAPC13, LAMA5, RPL3, TBR1, ZNF665, CASZ1, PNLIPRP1, DTNA, INTS4, SF3A1, SCAF4, TSPAN19, IFT57, CYB5D1, AMZ2, SNX21, ADPGK, RNF220, GAA, PVALEF, PTGR2, DONSON, PFKM, AFAP1L2,
HIP1R, RNFT1, COPS2, SEC14L1, NXPH3, PRPF38B, LSM3, CEP126, TRPM7, SMIM30, PRDM10, NFE2L3, CDKN2C, PAPSS2, MTOR, NXT1, NDUFAF8, NAP1L2, BRSK2, ARMC5, TMEM167B, NEURL4, TPBG, ANKRD12, ZC3H12A,
S100Z, NISCH, PID1, TTLL1, DDX6, APOM, FAM110B, C19orf53, TASL, INHBE, MFAP3, MLF1, PTRHD1, DRC8, CDK16, FBXL12, TBC1D5, MON1A, C15orf61, SEPTIN10, PXT1, CHST11, TMEM163, WDR12, SOWAHC,
PRSS21, PALMD, ZC3H18, KICS2, ABCC11, PROSER1, PDGFRA, C20orf203, NEGR1, IDH1, MASP2, EXOC1L, NCOA5, IL23A, RIMS4, PDE4A, IL20, ESR2, IFT43, CFAP276, ATF7IP2, ARSD, SUPT3H, TNFRSF10B, URB2,
RHCE, SUV39H1, DRC4, FAM241B, UTF1, KRCC1, TPRG1, LRRC4, TNFRSF18, ZNF670, CMTM4, ZIC4, TPM1, FYRD1, MARCHF5, SOCS1, SERPINH1, POMZP3, METAP1D, HOXB13, MICU3, NOAZFP, ONECUT3, PTDSS2, MLLT1,
POLR1D, LEMD2, PHB2, FXYD7, EPHA10, HBS1L, PPFIBP2, ABTB1, DUSP18, SEC61A1, SH3TC1, MSTO1, IKZF5, DRC11L, PADI2, WDR76, DDX31, SBF2, XRCC5, NGDN, PAICS, AQP6, CREB3L4, FAM91A1, SELENOH,
REXO4, CRIPTO, ARHGEF6, PHRF1, HOOK2, RAB5IF, TMEM97, EFCAB5, SRSF11, CERS6, XIAP, CD44, ZNF766, ZNF619, FAM229B, NXNL2, FIRRM, TEX261, RBM47, FECH, TTC39B, RASSF7, GREM2, SUCO, SLC71A3P,
WIPF2, UBE2B, INPP5K, CEP89, SLC7A1, RHNO1, SLC35A1, EPS8L1, ZBTB35, OSBPL8, CDC20, KIF20A, DMAC1, MRPL16, BCL6, SYT6, SGTA, CRCP, L3MBTL2, RPL7A, MTRES1, SMC3, FHL2, CCL25, PLSCR3,
STAU1, CTSF, MS4A6E, RNH1, SEMA4G, ITM2A, SHC4, TP53BP2, ARTN, PIK3CG, RAB3IP, OGA, COL17A1, TVP23C, DNAAF6, NDUFA11, NUP62, TMEM145, RAB37, MAB21L3, B3GALT5, MAPKAPK2, WBP11, ZNF148, SPATA7,
SH3PXD2B, PAWR, FANCC, WBP4, AARS2, ARHGAP15, SLC7A5, CDK5RAP3, ANO5, LFNG, TMCO5A, CCDC93, TRAJ24, TMEM186, NOP56, TFB1M, PLAU, RAD1, SNX12, ZNF202, DGAT1, UBL4A, SPTLC3, PDCD1LG2, DTX2,
NUDT1, MBD5, SLC2A9, ZNF324, FSTL5, BOLL, PALS2, ARPC2, CD72, ALOX12B, RBM34, ICAM5, CYP46A1, BTN2A1, SMC5, MAPKBP1, ATP5MF-PTCD1, CRABP2, DLK2, ZNF564, CCDC194, PDZRN3, OGFOD2, TRAV10, WFS1,
SLIT2, ATP6V1H, IGF2BP2, NPHP1, TDG, ARID3A, PGM3, NEU4, SWT1, EPB41L1, PDSS2, PTCH2, SFXN5, VMAC, OTUD6B, SESTD1, SPART, MIDN, VPS16, IFTAP, MED28, KCTD12, LAMTOR2, RBM12B, ZNF280C,
PLAC8L1, CSK, ZNF397, DBF4, RTEL1-TNFRSF6B, LMNTD1, ZNF737, C5orf34, ID1, METTL26, FAM181B, MMADHC, VCL, CTU2, STARD7, COPS6, ZNF764, FAM43B, MEOX1, NRBP2, CD82, SULT2B1, RTL6, FOXA1, MTUS1,
ANKRD28, TRAV3, SLC26A6, CDKN2AIP, HPCA, CPD, ZNF431, STAG2, AFG2A, GCAT, TSC22D1, WDSUB1, KRT15, NAPB, USP16, SMIM15, RBM26, FGFR2, ZNF773, FHIP1A, TRAPPC4, ITFG2, CDKL3, MAP4, BAP1,
KIAA0408, ARPIN-AP3S2, PLXNB3, IGDCC3, DMTN, VPS4B, LZTR1, L3MBTL4, TAPT1, PFN1, SYNPR, SYBU, ANK1, CAPRIN2, MTMR11, ZNF442, YARS2, HS3ST3A1, TRABD, TTC7A, ABCB10, ARHGEF7, NUDT5, GCNT3, KIF18A,
IARS2, NOXA1, APLP1, MTX2, FAM117A, HTRA2, PPP1R27, NTNG1, TLE1, STK17B, PLAUR, NPEPPS, POP5, PLXNC1, TFPI2, AADAT, CPNE2, ZZEF1, BTRC, SAR1A, TANK, TMEM150C, AKT1, PLA2G12A, KATNBL1,
DAPK2, USP32, SRI, FIS1, ATP6AP1, TP53INP1, BCCIP, RIN3, XYLB, TBCA, TUBGCP6, CORO1B, SLF1, TTC9B, CXCL16, RGS17, HLA-F, RETNLB, ZFHX4, TGFB2, HMX2, PRR19, RFT1, CRIP3, IK,
SYT13, ALKBH8, GTF2H2C, BICDL1, SPDYA, CEP97, MED23, MTSS2, AGTR1, SPTLC1, AIMP2, CFAP263, USP5, MYEOV, CSGALNACT2, ADGRF3, ME1, DRC9, CCDC97, SEMA3C, REV1, CRYBB1, NT5C, LRRC8D, BKGD,
CARD10, PHF14, TRMT2B, CUEDC2, DCTN4, SMC1B, TGS1, MSANTD2, TPRA1, ATP13A3, NKIRAS1, PAPPA, TMEM38A, MEGF11, USE1, EBPL, MCIDAS, RASGRP4, NLGN1, ZNF396, PRKN, ZNF608, MAPK11, PTPRD, SLC7A10,
NEO1, JUP, GET4, SVOP, TCEAL9, ZNF519, CNST, LETMD1, DUSP2, VCPIP1, PLAT, GPR35, TFPI, RGS2, LAMC1, TBC1D23, EIF2B4, NBL1, ZBTB24, GK, TTC1, PKIB, CCDC148, NSRP1, C5orf22,
DYNC1H1, BCR, SLC12A1, WNK1, BORCS6, BICRAL, NFKBID, ITM2B, PPP1R10, PRKCA, GIN1, REPS1, SQLE, TGFBR1, CPLANE2, CAMSAP3, FBXO38, POMT2, BRD7, HPN, SLC27A2, IFT22, TROAP, ANO8, PDK2,
RAB38, SLC16A13, MYOZ3, LYPLA2, TGIF2-RAB5IF, INF2, TP53BP1, ADHFE1, IGLV1-51, PLTP, LDLRAP1, SLC35F6, MRPS11, MDK, SH3BGR, CUL7, ATG14, WDR48, SSBP2, MPZL1, GBX2, APOBEC3C, SDCCAG8, YAP1, TMEM235,
DGKD, NUDT13, SEC14L5, IPO7, TBCK, MPND, NPHP3, UBQLN2, TMEM268, OPA1, DCPH1, SPRY4, TSACC, TRNAU1AP, EOLA1, CLK2, BLZF1, PDZD9, DPP10, MTFR1L, FOXB1, WNK4, RCC2, GCN1, MANBAL,
UCHL5, CSHL1, H2AX, SPSB1, ADAP1, GARRE1, KMT2E, SLC8A1, CRTC1, CFAP144, TRGV1, F2RL1, FANCD2, HOXA3, FAM228B, FUCA1, MIER1, GRK3, GATA4, PEX2, ANKMY2, NKX2-8, EYA2, ACP3, MAFF,
ALDOA, TSTD3P, PSMG4, ABHD1, DELE1, KANTR, SGSH, EIF2B5, RLN1, DNAL4, CNTRL, PRR5L, FYCO1, CHERP, GLI1, DYNLT2B, FNTA, ACTN1, PRAG1, SSRP1, ZNF174, IL12RB2, NAXD, SLC67A2, KIAA0232,
TRIM36, SAPCD2, MOV10L1, IL18, RPS6KA5, FAM216A, TMEM175, TLE5, MOGAT3, GPATCH8, ADGRE2, LAMP5, ARMCX4, ZNF343, TYRO3, TMEM116, THRB, TFB2M, UNC93B1, NFATC2IP, EBF4, CDC42BPG, SEPHS2, RASGEF1A, SEZ6L,
BBS7, LONRF2, TM7SF2, ALG10, TAMM41, MBTD1, SHPRH, MSL1, SFN, CHD7, WIPI1, PNCK, TLX2, PHYHD1, TMA16, ELOVL3, PHLPP2, H1-4, KMT2D, SH2B3, CCDC91, MYO6, SNTB2, C16orf86, MRPL52,
AP2B1, TAB2, CFAP95, OSBPL1A, NBPF26, HMGN4, SFRP1, CAB39, CD74, PLAAT1, AGBL3, SSNA1, PLEKHM2, DNAJC1, RPL23, SLIRP-OT1, MME, TNNT1, SYNPO, GRIP1, B3GALNT1, ZNF544, KLHDC4, DOLK, CTPS1,
P2RX5, ARL15, BRD4, ZNF45, KBTBD11, CAPS2, TEAD2, OXNAD1, ABCC5, EMC1, PHYHIP, MEN1, SHOC1, PDE6B, GALC, SON, EGR3, GLI4, IRX3, URB1, KRTAP4-8, BTBD6, RUFY2, ARFGEF3, SCGB2B2,
MBTPS1, SPNS1, ACAP3, YTHDF3, PIERCE2, INO80, MRPS14, PKP2, CPSF6, SMARCE1, LRRN1, CLK4, CELSR3, SGF29, IFNGR2, NDUFB10, STAP2, PRM3, DHDDS, N4BP2L1, PHF23, FAM218A, WASHC2A, CFAP99, SMG6,
WDR5B, NDOR1, RBL2, RIMKLB, SERHL2, LOXL4, ACTR5, CCDC178, SYNE1, EPHX2, ZNRF1, PRDM6, PAGR1, PPIL2, ADGRL2, PVR, ZC3H3, DUS3L, STEAP2, STYX, FKBP3, SLC38A5, ACOT8, ROPN1, C18orf32,
FSTL3, TSTD2, FARP1, CD300C, GTF2F1, MAK, CHAMP1, NECAP2, ZNF644, SETD9, ADIRF, MAP3K12, GNAT2, DLX1, HMGN3, IMPACT, WASF2, RHOJ, FAM20C, PKIA, ESRRG, RBKS, ARHGAP5, GPA33, RELCH,
COMMD9, MYZAP, MED21, HNRNPAB, TM4SF4, GIT1, CNKSR3, FRMD6, FAM171A1, RALGAPA1, DOT1L, XPOT, IGFBP7, FITM2, EDEM3, BMPR1B, MMP2, LMO7DN, XPR1, CXCL12, TNFSF12, ELOC, KCNIP2, PPP1R11, ZNF511,
GALE, MID2, ZSCAN23, COX6C, FKBP7, PYCR3, CITED1, NOSIP, METTL13, MOSMO, SUMO1, WDR75, CNNM1, EIF1AX, PFN4, SLC25A35, UBE2C, C17orf67, SPICE1, SCHIP1, RNF8, PLSCR2, NDP, SLC30A10, MTDH,
KCNJ4, THAP4, SUGP1, BYSL, AGO1, TNFRSF12A, SERTAD1, CDC42SE2, HIPK3, CEMIP2, EMC8, CHAF1B, LYAR, CCND2, PKP3, DEPP1, PTPRU, LRTOMT, TCF20, CHEK1, WDR26, MAPK12, BANF1, ATF7IP, ARHGEF10L,
RBM20, TXNDC16, MIP, ZNF248, CRYGS, HAPSTR1, APOLD1, CYB561D2, DHRS7B, IGKV1OR2-108, ZNF532, VAV2, SRSF9, DMRT1, DHRS13, MSMO1, ATG101, GIPC2, RNASEL, FBF1, SACK1E, FAM174A, PLEKHA1, AAAS, MGA,
SQSTM1, ARHGEF1, SCAMP1, DYDC1, KCTD17, ELOVL4, C17orf100, FRA10AC1, GAK, HIC1, FBXL14, ARMCX1, TMEM203, EIF3H, ZCCHC2, CCDC191, CCDC34, TRIQK, ENKD1, CSNK1A1, PRAME, SHLD3, FLAD1, ESRP2, UBOX5,
ALG9, ACOT2, RNF187, SLC38A2, MALSU1, HOXA11, LINGO1, ABCF2, BRMS1L, LYNX1, YWHAZ, KLHL24, SETD7, DPY19L4, HS6ST3, SLC13A4, CFAP298, CCDC6, METRNL, CEP131, RPS3A, CENPO, ATG7, IFRD1, KCNA6,
POLE4, RFC4, CCDC18, RGS7BP, TUBA4A, CCDC69, HNRNPA3, SLBP, NUMA1, ENOX2, EPS8, NIN, GEMIN7, KRTAP2-3, EFCAB13, SPRYD4, PSMG1, UBN2, WIF1, APBA2, ARL2BP, ECD, SUCNR1, ANKRD34B, EXD3,
CSAD, MGAT2, CRACD, ZNF566, NAALAD2, PRPF19, PHLDB1, MICALL1, STARD5, MRPS28, TRAJ23, METTL8, ACVR1C, MYO1D, SLC38A11, ZMAT1, HDAC9, CCM2L, WDR25, TIGAR, EXO5, NDUFAF7, NCK2, ENTPD6, CDC42,
FLOT2, C9orf50, CDON, C14orf119, PARP2, NLRC5, CCDC28A-AS1, TMCC2, FNDC11, C1QL1, SLC12A8, PLCL2, MANSC4, SBK1, HGF, ZFTRAF1, LYN, ATG16L2, HRAS, BTG1, SS18L1, PPP1R21, VSX1, NAP1L3, IL17D,
BMERB1, H2BC4, WDR19, SETDB2, GDF3, NOL12, ARMC10, UBE2W, FAM110C, PAIP2, ZRSR2, MAP2K7, TMEM248, SEC14L4, FXN, FGF1, RAPH1, PIM1, DLX4, SYNGR4, PEF1, SMYD2, EMX1, AHR, LAPTM4B,
PAX9, PIGR, FNIP2, HSPB3, PLPP3, TRAP1, LCOR, ORC6, CLK1, LAMP3, SH3GLB2, FAM162B, NEK7, SLC9B2, CHFR, NFE2, SNX5, TLL2, HSPA6, ABCA10, TMED5, CABLES2, NCR3LG1, CEP19, MAPT,
TTLL4, C10orf71, TEAD3, VAMP5, PRKCZ, TMEM40, TNFAIP3, GUF1, GPN1, CRB2, ZNF503, KISS1, GRID1, SERGEF, ETV7, SLAMF9, RPL17-C18orf32, NUDT15, NIPAL3, GTPBP6, SURF1, BSDC1, ZNF526, HORMAD1, RAI14,
MED10, LRIG3, DHFR, ANKRD36, PLA2G15, AASDH, RPRD1B, GAD1, LUC7L, KDM6A, TSPAN14, PLA2G4C, CD46, PCDHB5, PROKR1, ZNF44, KIF6, PRDX5, TLN1, BANK1, KAT2B, ERO1A, ANKRD13A, DCLK2, ANGPTL1,
NAP1L4, BCO1, RPS4X, ATXN1L, CCDC3, TEDC2, KLF2, SHISA3, GINS2, UBE3A, ZBTB7B, USP13, CUL5, PTCH1, CDC6, TSG101, SUPT20H, RNF217, DVL3, ZNF281, OTUD3, PELP1, PGF, GOSR1, CMC2,
SNX27, TRPM3, R3HCC1L, NMT2, DUSP8, RAPGEF4, BMP2K, MYPN, DDA1, SUN1, PBLD, CD19, PRSS41, RBBP6, LIPH, RAB31, IL22RA1, SORL1, RBBP8, INTS15, TRIM23, ZNF846, HAX1, ZBTB11, ADCY1,
BIK, CES3, PEX3, CYP1B1, EMX2, GPR173, MAMLD1, MMP24OS, RNF14, MAP4K1, AP3B1, ZNF558, MCUR1, TRPC5, CNTNAP3B, ADAM22, CALR3, ATXN3, ESYT2, RIPK4, ATP6AP1L, CNTNAP1, GRSF1, SPATA33, DLEU1,
PANK4, OTULINL, FAM171B, ZNF804A, RASIP1, MTMR1, PLA2G1B, QPRT, ZNF468, RAB19, FOXF2, TRAPPC10, CACNA2D2, CDKL4, ALKBH3, TGFB1I1, ACTL10, C8G, D2HGDH, SAP30L, CFAP65, RAB11B, TUBGCP3, GRPEL1, STAT4,
SNCA, SYT11, NXPE1, SELENOM, YIPF5, KIAA1671, ERMN, DNAJC30, CHCHD1, RHOBTB1, C8orf76, MATCAP1, ZBTB5, DMRTA2, FBXL13, RPSA, TRPC4AP, MLLT6, PDAP1, OR2M5, MKKS, FASN, ZNF81, HPCAL4, CXXC1,
SYNJ2, RSRP1, STARD4, PARP11, CRYL1, ADGRD2, SMKR1, SNX33, EIF3L, BAZ2B, HDAC8, RER1, PWWP3B, KCTD8, ZNF774, STAG1, RPS8, PABPC5, SNAPC2, SLC4A10, MYL6, PLEKHA8, FUBP3, CFAP119, GXYLT1,
PDXP, UROS, E2F1, UNC5A, POLB, ANO10, BCAS3, RIBC1, MAST2, FURIN, BRK1, BCDIN3D, CRTC3, ISYNA1, VAT1, ARHGEF19, PSMD9, MYH10, PELI2, ASH1L, TMT1B, UGCG, NAA16, PLAGL2, SHANK2,
ZBTB39, LIX1L, REX1BD, BEND3, MYO18A, KLF16, IQANK1, COQ6, ANOS1, UBE2Q1, RMC1, DEUP1, NIPBL, ZNF749, BEGAIN, CDC42SE1, DCAF13, PAN3, TINF2, CIMAP3, PNRC1, IPO13, SKIDA1, RYR2, PAOX,
CYB5R3, RAMP2, PHC1, ELMO3, ADAMTS5, TMEM68, IZUMO4, EMB, ZNF274, ZSCAN32, BLM, DENND5B, CT62, SLC6A15, ACADL, SERP2, NBPF3, EVL, KGD4, TNFRSF8, SDK2, ELMOD2, DHRS11, SACK1B, MIF,
ZCCHC7, NSD3, PDLIM5, RAB6A, CDO1, PPM1D, CLIC5, CDK4, ZMIZ1, ZC3H11A, SAMD9, RAD52, LGR6, IFFO1, PLEKHA4, MMS22L, MCCC2, CCDC89, INSIG1, ABCB6, TMED9, ZNF214, ZIC5, FGF12, NUF2,
TIGD6, BCL2L13, THSD7A, TAF5, ZC2HC1C, ORC5, CHMP1B, VGLL4, MAP2K5, MYOM2, PGRMC2, NUDT18, DZANK1, COTL1, ARHGEF39, CENPX, VPS51, NOSTRIN, MCOLN2, TMEM260, EAF1, DNAAF2, BCL9L, TRMT5, FBXO45,
RAG2, SAMHD1, PTPN1, KREMEN2, CEP68, TRERF1, PPP1R15B, SF3B3, ANKRD26, NR2E3, SBDS, PNP, METRN, UBR1, SEL1L3, MBNL2, DPH7, AKIRIN2, PFDN2, PRCP, PITPNC1, RND3, RMI1, TLCD1, HTR3B,
TIPIN, SHARPIN, LENG1, MSANTD3, NMU, IGFBP4, RXRA, DUSP23, HDAC11, ALDH3A1, RP1, ZNF776, SAMD4B, PRDM16, GID4, ADAT3, ATRIP, ZFAND5, ZDHHC21, MIPOL1, OGFR, ANKRD13B, C16orf89, SNRPD3, ERLIN2,
UCK2, CCDC71L, MKNK1, LRSAM1, PSG5, RAB35, GTSF1, DYNLRB1, PDPK1, STT3A, EIF1AD, FTL, UQCC4, PSMF1, GORASP1, DEPDC7, GUCY1A1, PARPBP, SHQ1, CISH, PHF11, CENPQ, SLC71A2, ADD1, SCYL1,
ZMYND19, ZNF765, FHIP2B, TUBE1, TPD52L1, HOOK3, ZNF501, ARL6IP4, ARHGAP11A, HHEX, NUP42, CPEB4, PSMB9, TRIM25, HNRNPUL2, SFTA2, VAMP8, SECISBP2, GON7, NIBAN3, CCDC181, BCKDHB, FAM86C1P, GSDMD, FAM120A2P,
RRP1, FAAP24, PHYKPL, NCDN, MALRD1, MRM3, HOXC11, IGLV6-57, SLC9A1, GRIA2, AMMECR1, TPGS2, TSPYL2, ASAP1, XPNPEP3, CFAP418, STX17, EDA2R, PIK3C2B, UTP4, SLC16A9, UNKL, SCLY, PDE4D, COXFA4L3,
FAM124A, AS3MT, PPP3R1, WDR36, TMEM106C, CERS5, SEL1L2, TM2D1, INO80D, VAX2, ZWINT, PTCD1, PKD1L2, CNPY1, ATP6V0D1, SEMA6B, PGAM1, DNM1, SMAGP, ZNF740, RBM11, SART3, SP8, LIN7A, ZNF257,
LMX1B, RNF19A, ATF7-NPFF, TBXAS1, MAN1A2, ZNF530, ANXA5, ATP6V0E1, ADAM9, PCYOX1, OXSR1, PCDH1, ZNF138, ACTA2, RNF215, LYRM1, STAM2, CDCA7L, DDX23, AADACL4, NECAB1, CDK19, KCNJ5, DIDO1, C6orf62,
BIVM, TMEM92, KHDC4, GREM1, ATP5F1E, BMP1, MAP2, ABRACL, INPP5B, RWDD2B, BLVRA, SELENOT, CARMIL2, RGS3, ZFPM1, PSMD14, KCNQ5, CSE1L, RCN3, ACER2, ITPRIP, TMEM135, MMS19, AK5, CRTAP,
NOLC1, BOD1, SLTM, AURKA, INPP1, OR2I1, SAMD9L, LONP1, STRAP, PDHA1, TMEM209, SHKBP1, RASL11A, SNRNP35, LIMD1, TRAF1, SSR1, GPR17, GEN1, TFDP2, PHC2, TRPC4, ZMAT3, ACBD5, DENR,
KCNJ8, GSTZ1, KRTAP5-5, TRMT61B, GNAI2, KIAA0040, DCAKD, GGA1, OLIG2, PPP1R8, P2RX1, GRIPAP1, GAREM1, YJU2B, CABCOCO1, BBS1, ETAA1, WDFY2, MAP4K4, ZNF28, BCL11A, NRL, PPFIA4, ARHGEF16, MBD1,
TBCEL, MTMR3, ZNF778, FADS3, LHPP, HES6, AMIGO2, UBE2J2, STRIP1, KCNA3, PLEKHA5, MAGED2, PHETA2, RASAL2, BDP1, USP40, SHLD1, ZFYVE28, TSR3, TRIM6, SRCAP, MAIP1, NEXN, ZSCAN29, PHOSPHO2,
PTGES3, WNK3, AK9, PRDM2, GARIN5A, ACVR2A, ARIH1, ARFGEF1, ANO2, RUNDC3A, CGNL1, KATNAL1, KHDRBS3, DTX4, RGS19, SRA1, IRF4, CYB5R2, WTIP, TRMT61A, CAPZB, FOXK1, FAM168B, ZNF296, FAS,
DNAH14, C1R, ACAT2, RAG1, PLXND1, HNRNPDL, ZNF790, HAGHL, CCDC68, PREX2, CRACR2A, ZNF606, FUCA2, GSR, SAMD3, FAM117B, TRAJ22, MRPS21, BTK, FOXI3, PCDHB12, PRR3, GALNTL5, ADRB1, HEXD,
PDLIM1, DCK, MRPS22, TAF15, HDAC2, PSMB2, NFIC, TNRC6A, ZFP28, TGOLN2, INTS14, ZNF195, MYO1E, NRIP1, WNT7B, ITPKB, SCRT1, HEBP2, EI24, SLC25A4, IL33, SELENOP, C3orf36, KCTD21, RLIG1,
CXCL3, B3GALNT2, PCDHB9, GBP2, MPV17L, CABP1, LEFTY1, COPE, CH25H, VANGL2, KRAS, C1QTNF6, TTC33, SCYL3, GASK1A, GNAI1, NAT10, MCU, TNIP1, CYBC1, TIMM13, MYBBP1A, ST3GAL5, TRAV41, AKAP10,
PPIL3, NAT14, DHX34, POU4F1, SUDS3, CCL3, NBEA, MLKL, AP5B1, CASP2, DPY30, TFIP11, MBD2, MT-CO1, NUTM1, H2BC11, TRAK2, SAXO1, CPM, SERINC3, PIGO, TSPAN7, EIF2AK4, TSPAN15, IFFO2,
CPED1, TTC27, ZNF865, COQ8A, OXSM, RAB3IL1, FKBP14, PSMC1, HEY2, RMDN2, ERCC2, PHACTR4, ARFGAP2, POLRMT, TEX264, EHD1, MTFR2, SLFN11, TBC1D15, ZFP3, EGFL7, NEK1, MYL9, LTN1, EPCAM,
KNSTRN, CLPX, UXT, CHST7, CAPN1, TCIRG1, SHROOM1, DYNC1LI2, ZNF286B, FDX2, FOXC2, ELSPBP1, FAM86B1, PPP2R2D, KYAT3, SDF2L1, HNRNPH3, RASAL1, HBP1, TRIM45, RUNX1T1, MXD1, ARID2, RBM19, SPAG16,
MADCAM1, NDUFC1, SLC39A10, ARNT2, EEF1A1, HOXA4, PSD3, FGFR3, MIIP, NUDCD1, RNF43, C1orf159, SEC23IP, POLR2I, MAPRE3, NRDE2, POLR3H, GNA12, AP2A2, ANKRD13C, KAT7, TMEM108, SPINK9, ARHGAP28, PTGDS,
CRIM1, SOCS5, SUV39H2, GLB1, ARF5, UQCR10, ZNF229, NDUFS5, PMPCA, RDH5, YEATS2, TOR1AIP2, RBM15B, CCDC124, ACADS, GAREM2, ST8SIA2, MTCH2, ANAPC2, ANKRD54, GASK1B, COASY, LNP1, IKZF3, DCUN1D5,
NONO, ZMYND12, ACSS2, EIF5, GRK6, STEEP1, GREB1L, HAMP, TLNRD1, FER, SH2D6, TEX44, NFU1, HSPA4L, ABHD14A-ACY1, GAPDH, MED12L, CPE, RAB30, ZCCHC18, HAGH, LSM10, TEX30, TCEANC, ENOX1,
TFAP2E, CCNL2, SIL1, GIPC1, BHLHA15, TTC8, KCNQ4, BSG, SAMD8, POLA2, CCNK, FERMT1, CSDE1, ADO, SENP7, MAPK15, CYFIP1, ADGRG1, SLC16A2, OSER1, TRMU, PDIA5, TMEM80, FOSL2, PTPRA,
ST3GAL1, MRPL55, ALDH1A2, MAP2K4, ZC3H13, USP10, PCDHB7, MADD, ARPC4, OPTN, LACTB, DEK, MOSPD1, POLR2J, CYB5R1, CRISP2, TM2D2, RAD51D, ABHD3, FAM89B, DESI2, NOL3, TPK1, ZNF546, MEAF6

Transcription factor: BRD2 (bromodomain containing 2)
